negative regulation of endothelial cell-matrix adhesion via fibronectin (GO:1904905)
Homo sapiens, miEAA, GO Annotations indirect mature

microRNAs (1):
hsa-miR-145-5p
